Organism: Homo sapiens
Source: Gene Ontology annotations
Aspect: molecular function
Evidence codes: IBA biological aspect of ancestor; IDA direct assay

Genes annotated directly (5):
- AKR1C1 (aldo-keto reductase family 1 member C1): enables, IDA PMID:21232532; IBA
- AKR1C2 (aldo-keto reductase family 1 member C2): enables, IDA PMID:21232532; IBA
- AKR1C3 (aldo-keto reductase family 1 member C3): enables, IDA PMID:21232532; IBA
- AKR1C4 (aldo-keto reductase family 1 member C4): enables, IBA
- AKR1D1 (aldo-keto reductase family 1 member D1): enables, IBA

GO term: ketosteroid monooxygenase activity
Catalysis of the reaction: O2 + NADPH + progesterone = H2O + NADP+ + testosterone acetate.
Identifier: GO:0047086
Parent terms: is a oxidoreductase activity, acting on paired donors, with incorporation or reduction of molecular oxygen, NAD(P)H as one donor, and incorporation of one atom of oxygen
